Gene list: Amyotrophic lateral sclerosis
Species: Homo sapiens
Database: Enrichr library Rare Diseases AutoRIF ARCHS4 Predictions
Set type: genes associated with a disease
Resource: https://amp.pharm.mssm.edu/geneshot/

Genes (200):
CLUH, PPP6R2, GLUD1, RAB35, TRIM25, FAM20C, METRNL, TRIP10, WDR1, GAA, MOGS, STK40, LGMN, MAPKAPK2, AP1B1, CTSD, ANAPC2, XAB2, ISY1-RAB43, TTYH3, GRINA, SDF4, APOA5, C1QC, ARHGEF11,
SRC, NFE2L1, CCR5, CLPTM1, FLVCR2, MAT1A, RASSF4, KLF16, C3AR1, PI4K2A, MBL2, PFKFB3, ABCD1, NOP9, C1QA, ARHGEF2, GPR84, CHMP4B, C8A, CREG1, ACSM5, TMEM127, TPP1, FUCA1, ATXN7L3,
SRXN1, NAGLU, UNC93B1, POR, CPB2, CD163, IFI30, UPF1, APH1A, RAB7B, ARL8A, RAB5C, LILRB2, CARM1, SUPT6H, FLII, ICAM1, ALDH4A1, ITIH1, SLC15A3, USF2, ZNF710, RAPGEF1, RXRA, USP19,
CYP27A1, NFKB2, AKT1S1, ACP5, PSAP, CAPZB, SCAF1, IL13RA1, APOC4-APOC2, GNAI2, FURIN, GNS, SDS, CYFIP1, CTSA, LAMP1, FTL, CMTR1, CTSL, PACSIN2, MINK1, OSGIN1, ACP2, RNF19B, SZRD1,
SLC66A2, SQOR, GM2A, TNFRSF1B, MAFG, PPP1R9B, CAPG, TOM1, STAB1, C4A, SIGLEC9, ENG, TNIP1, MAN2B1, RELB, ITIH4, VAC14, NR1H3, SLC36A1, CEBPB, GRN, SEPTIN9, PLAUR, AMDHD2, OGFR,
CERS2, PLD3, TMBIM1, MMP19, ZDHHC5, MMP9, SBNO2, PKD2L1, ILRUN, PPIF, NINJ1, SEPHS2, SPHK1, EHBP1L1, TAOK2, CCR1, BCL3, CD68, PHRF1, ATRN, ARAP1, ORM2, SMG5, CTSB, CH507-9B2.1,
TYMP, CSF1R, SIGLEC1, RP5-966M1.6, EPHX1, FOLR2, PILRA, ACSL1, MGAT1, CD14, WDR81, PAH, PLEKHO2, NUCB1, APOE, CTSZ, EMILIN2, GAK, HMOX1, PLEKHM2, RNASE1, IGF2R, ARHGEF10L, ORM1, HEXB,
SIRPA, SLCO2B1, CLCN7, CMKLR1, PRKACA, FCGRT, C8B, IFNGR2, AMPD3, RAB20, ABHD12, TFE3, VSIG4, LILRB4, NPL, OSCAR, TICAM1, MYO9B, TMEM63B, APOC1, EHD1, PNPLA6, PIK3R5, TPCN1, LHFPL2
